Organism: Homo sapiens
Source: Enrichr library DepMap WG CRISPR Screens Broad CellLines 2019
Set type: genes whose CRISPR knockout reduces the fitness of a cancer cell line
Resource: https://depmap.org/

Genes (464):
CDCA3, NPIPB5, ALAD, GCSH, REEP4, LIN54, TBP, GFI1, VCPIP1, FDX1, SMARCC1, KRTAP10-9, NDUFS7, LYRM2, WDR62, TTC14, EGLN2, COQ5, MCRS1, SLC16A3, H2BC15, GIGYF2, MRPS18C, NDUFAF6, COA5,
ZNF622, OGDH, HOXA13, SLBP, PLGLB2, ALDH18A1, UBFD1, CYP4F11, SMG8, BOLA3, DYRK1A, SLC20A1, SLC30A9, ZNHIT1, SPDYE1, PCM1, SLC3A2, PIGO, PRCC, TIMMDC1, CCNF, TRUB2, PTCD1, MRPL58, FBXO7,
RHEB, GPI, CCP110, GART, ALAS1, UROS, MRPL47, WDR83, KRT17, PKD1, SPG21, NDUFV2, SNRPA, MRPL46, GLS, NDUFA10, SPI1, TOX4, TMEM208, ZEB2, SLC4A7, MAD2L1BP, TOMM70, KIF20A, RBX1,
COX11, VPS26A, KPNA6, RPUSD3, OR10C1, EIF5AL1, WASHC2C, MCM10, SPTSSA, SLC25A22, UBE2S, UPF3A, CHTOP, ACAD9, PTPRU, SLC38A2, TRNAU1AP, LCE1E, RHOA, SYVN1, PAICS, DOLPP1, CTU1, CAND1, LUC7L2,
NDUFS3, GNG5, TMEM82, POC1A, LIG3, NAMPT, EPC2, PRAMEF5, NME6, CCR2, HS6ST1, ARHGAP23, CLPX, KMT2D, TM7SF2, PPCDC, STT3B, H4C12, LDLRAP1, TBL1XR1, MALSU1, DLST, ZFR, NDUFAF7, MRPL48,
ARID1A, SDHAF1, OR2A1, CBFB, DDX28, PFAS, RAB10, KIF15, NSMCE4A, TMEM240, ALG12, HSD3B7, NDUFC1, MTR, AK2, OR6C6, NPIPB6, LPAR2, TSC22D2, ABCB10, BRD8, ABCD4, MARCHF5, SLC7A1, MRPL1,
OR8A1, COQ7, RBSN, GPATCH1, UMPS, SOS1, B4GALT3, NUP58, NFATC2IP, H2AC14, MRPS30, NDUFAF1, CCND3, GOT2, MAPRE1, TIPRL, HK2, METTL23, TRIT1, EEF1E1, NDUFS8, ABHD17A, BRIP1, GNB1, MCEMP1,
TAF6L, MCAT, PTTG1, MYB, FLII, SH2B1, TMEM161B, JAK3, H2BC21, TEFM, MRM2, FBXW11, FOXK1, TYMS, SMARCA4, DPF2, FECH, IER3IP1, SETD5, ZBTB7A, TDP2, MRPL51, UQCC1, PTMA, PPIAL4D,
TRMT10C, KRT16, C4A, TVP23C, GANAB, TMEM167A, NUP50, FZR1, FLI1, DMAC1, TESK1, MICOS13, IWS1, TSC2, CAMLG, ITPK1, CLK2, IPMK, KIF18B, EPC1, BTF3, DIDO1, RAB18, LIN52, NSUN4,
PDSS2, DHX30, MRPS28, OXSM, NGLY1, SPATA31A5, USP14, IRF2BP2, TIGD1, UQCR10, MTERF4, MBNL1, SUCLG1, MECR, PLEKHN1, PIK3CD, IBA57, ATP5MG, WDR59, MDC1, DPPA5, COA6, COXFA4, H2BC3, H2BC10,
SERF2, PDSS1, ARID2, GET4, EIF4E2, TSLIG1, ECHS1, COX18, TPM4, OR2A25, OR2A4, HEATR3, SCYL1, UQCC2, HNRNPCL1, STK11, GPRIN2, NDUFV1, NDUFS1, AAAS, WASHC3, TUSC2, RBM33, ADSS2, YME1L1,
ZNF506, IRS2, PBRM1, SHMT2, RPIA, NDUFB2, SCO1, SMARCD1, FANCF, PGP, NCLN, SUDS3, SMARCD2, USP17L5, ATP5F1A, GNPNAT1, LCMT1, COX6A1, H2BC18, GGT1, BORCS8, DNAJA1, RFK, TRIM49C, ACLY,
NAGLU, AHCYL1, ARMC6, MTG1, PDE1C, REXO2, HMBS, VDAC1, MRPL24, BTAF1, UBE2G2, MRPS2, NDUFB9, MRPL37, RANBP1, SMARCA5, CWC25, DLGAP5, MRM3, SLC2A1, MTHFD2, KGD4, CEBPA, CAD, CDH5,
ABT1, GATC, MRPL44, ATF7IP, HSP90AB1, VPS45, WDTC1, C6orf15, PI4KB, TSSK4, RBM5, DDI2, LST1, MAPKAP1, ARHGAP45, LRP8, ABCG1, KHDC4, MOK, CLUH, DHFR2, FPGS, PGM3, TADA2B, AZIN1,
FAAP100, MMACHC, MTRFR, CBLN1, SLC5A3, FOXRED1, TAF1A, GTF3C3, RAD1, NBPF15, NDUFB3, RPUSD4, GADD45GIP1, PACS2, CIT, TAF5L, VPS72, GTSE1, SLC39A10, UBE4B, PPME1, PDCL, LIPT1, PRPF39, COX6B1,
MPHOSPH6, MRPL23, KDSR, NDUFB5, ATP6V0A2, MTHFD1, NDUFA5, CARS2, HNRNPA2B1, ZFP36L2, EMC6, IPPK, DAZAP1, MGAT1, LDLR, WDR48, H2AC18, NDUFB7, RAC3, KNTC1, TREML2, POLG, YPEL1, PLAGL2, ZNF335,
HLA-G, USH1G, ACACA, C17orf58, ANKRD11, HIF1AN, SLC38A1, CRAMP1, TMED10, MTCH2, LIG1, ELP4, MRPL22, ATP1B3, GON4L, NDUFAF4, ATP6V0D1, ARF6, TADA1, CS, HNRNPD, HIGD2A, COX4I1, NDUFC2, C6orf136,
ISYNA1, UXS1, PABIR1, PDS5A, RIF1, YTHDF2, TWF1, MIGA2, SGPP1, KMT5A, RAB11A, COX16, MED27, CPAMD8, OPA1, CLCC1, USP19, DARS2, MDH2, MED24, KCNK4, HNRNPF, NOA1, H2BC12, LIAS,
ANKRD17, ATIC, GTF2H2, GFPT1, SUPT20H, CEP68, FASN, IPO5, DROSHA, CHCHD3, PTP4A2, TROAP, COX10, PYCR2

Gene list: U-937
